Signature: Leukemia_Whitney09_50genes_1-50UpRegulated
Species: Homo sapiens
Database: GeneSigDB
Description: SuppTable1 Genes 1-50 Up-Regulated in MSCs when Compared to Fibroblasts
Tissue: Leukemia
Study organism: Human
Platform: affy_U133Plus2
Source paper: PMID 18637760, SuppTable11

Genes (43):
- CYP1B1 (cytochrome P450 family 1 subfamily B member 1)
- HOXA5 (homeobox A5)
- DLX5 (distal-less homeobox 5)
- KCNN4 (potassium calcium-activated channel subfamily N member 4)
- HGF (hepatocyte growth factor)
- EGFLAM (EGF like, fibronectin type III and laminin G domains)
- LAMA4 (laminin subunit alpha 4)
- DNER (delta/notch like EGF repeat containing)
- LIF (LIF interleukin 6 family cytokine)
- CHI3L1 (chitinase 3 like 1)
- SIX2 (SIX homeobox 2)
- F2RL1 (F2R like trypsin receptor 1)
- SHISA2 (shisa family member 2)
- LRRK1 (leucine rich repeat kinase 1)
- ITGA8 (integrin subunit alpha 8)
- CTD-2314B22.3
- AC016722.2
- CRLF1 (cytokine receptor like factor 1)
- SMOC1 (SPARC related modular calcium binding 1)
- LRRC32 (leucine rich repeat containing 32)
- IFITM10 (interferon induced transmembrane protein 10)
- EBF1 (EBF transcription factor 1)
- ITGA10 (integrin subunit alpha 10)
- AP000525.8
- ZNF423 (zinc finger protein 423)
- COLEC12 (collectin subfamily member 12)
- GASK1B (golgi associated kinase 1B)
- CST6 (cystatin E/M)
- MAFB (MAF bZIP transcription factor B)
- AL589743.1
- FNDC1 (fibronectin type III domain containing 1)
- BAALC (BAALC binder of MAP3K1 and KLF4)
- CSGALNACT1 (chondroitin sulfate N-acetylgalactosaminyltransferase 1)
- SORBS2 (sorbin and SH3 domain containing 2)
- AKR1C3 (aldo-keto reductase family 1 member C3)
- SLC14A1 (solute carrier family 14 member 1 (Kidd blood group))
- KRTAP1-1 (keratin associated protein 1-1)
- SUGCT (succinyl-CoA:glutarate-CoA transferase)
- VCAM1 (vascular cell adhesion molecule 1)
- IRX3 (iroquois homeobox 3)
- IFI30 (IFI30 lysosomal thiol reductase)
- MEDAG (mesenteric estrogen dependent adipogenesis)
- ACAN (aggrecan)
